Structure: forelimb interdigital region epithelium
Species: Mus musculus
Database: Alliance of Genome Resources curated wild-type expression
Identifier: EMAPA:32652
Parent terms: is a hand epithelium; part of forelimb interdigital region
Aspect: anatomical structure

Genes expressed here (2):
- Mkks (McKusick-Kaufman syndrome): (TS21, knock-in reporter) PMID:16170314
- Wnt6 (WNT family member 6): (TS21, RNA in situ) PMID:19185060
